Organism: Caenorhabditis elegans
Source: GTRD 18.06
Method: at least one ChIP-seq meta-cluster of the factor in the promoter, -1000 to +100 bp from the transcription start site

Bound genes (7):
C51F7.4 C51F7.3 W03C9.9 ZK994.7 T03F7.14 T03F7.8 ZK994.t2

Factor: fkh-3 (Forkhead box protein fkh-3)
